Structure: trabeculae carneae
Species: Mus musculus
Database: Alliance of Genome Resources curated wild-type expression
Identifier: EMAPA:18626
Parent terms: is a heart trabecula; part of heart ventricle
Aspect: anatomical structure

Genes expressed here (20):
- Flna (filamin, alpha): (TS25, immunohistochemistry) PMID:20549728
- Crybg1 (crystallin beta-gamma domain containing 1): (TS23, RNA in situ) PMID:9716656
- Tbx5 (T-box 5): (TS23, immunohistochemistry) PMID:28164238
- Kank1 (KN motif and ankyrin repeat domains 1): (TS23, RNA in situ) PMID:21267068
- Adam17 (a disintegrin and metallopeptidase domain 17): (TS24, immunohistochemistry) PMID:14499647
- Klf13 (Kruppel-like transcription factor 13): (TS23, immunohistochemistry) PMID:28164238
- Col1a2 (collagen, type I, alpha 2): (TS26, immunohistochemistry) PMID:17029294
- Ndrg2 (N-myc downstream regulated gene 2): (TS22, RNA in situ) PMID:10581191
- Col5a1 (collagen, type V, alpha 1): (TS26, immunohistochemistry) PMID:17029294
- Ep300 (E1A binding protein p300): (TS26, immunohistochemistry) PMID:19272189; (TS22, immunohistochemistry) PMID:19272189; 1 more
- Gja1 (gap junction protein, alpha 1): (TS25, immunohistochemistry) PMID:12064615; (TS28, immunohistochemistry) PMID:12064615
- Crebbp (CREB binding protein): (TS22, immunohistochemistry) PMID:19272189; (TS27, immunohistochemistry) PMID:19272189; 1 more
- Cfh (complement component factor h): (TS23, RNA in situ) PMID:21267068
- Atp1a1 (ATPase, Na+/K+ transporting, alpha 1 polypeptide): (TS24, RNA in situ) PMID:8203495
- Col11a1 (collagen, type XI, alpha 1): (TS26, RNA in situ) PMID:17029294
- Atp1a3 (ATPase, Na+/K+ transporting, alpha 3 polypeptide): (TS24, RNA in situ) PMID:8203495
- Itga6 (integrin alpha 6): (TS23, immunohistochemistry) PMID:9019241; (TS26, immunohistochemistry) PMID:9019241
- Col1a1 (collagen, type I, alpha 1): (TS26, immunohistochemistry) PMID:17029294
- Itga7 (integrin alpha 7): (TS26, RNA in situ) PMID:9019241
- Cdk13 (cyclin dependent kinase 13): (TS23, knock-in reporter) PMID:39556044
